Organism: Macaca mulatta
Source: Gene Ontology annotations
Aspect: biological process
Evidence codes: IEA electronic annotation

Genes annotated directly (1):
- RPS3 (ribosomal protein S3): involved in, IEA

Further genes annotated to more specific terms (31):
- ABL1 (ABL proto-oncogene 1, non-receptor tyrosine kinase)
- AUNIP (aurora kinase A and ninein interacting protein)
- C1QBP (complement C1q binding protein)
- CGAS (cyclic GMP-AMP synthase)
- CYREN (cell cycle regulator of NHEJ)
- ERCC6
- FANCB (FA complementation group B)
- FBH1 (F-box DNA helicase 1)
- FIGNL1 (fidgetin like 1)
- FIRRM (FIGNL1 interacting regulator of recombination and mitosis)
- HELB (DNA helicase B)
- HMGA2 (high mobility group AT-hook 2)
- HSF1 (heat shock transcription factor 1)
- KAT5 (lysine acetyltransferase 5)
- KLHL15 (kelch like family member 15)
- KMT5A (lysine methyltransferase 5A)
- LOC114678803
- MAD2L2 (mitotic arrest deficient 2 like 2)
- MAGEF1 (MAGE family member F1)
- MRE11
- PARPBP (PARP1 binding protein)
- PLK1 (polo like kinase 1)
- POLQ (DNA polymerase theta)
- RADX (RPA1 related single stranded DNA binding protein, X-linked)
- RIF1 (replication timing regulatory factor 1)
- RNF169 (ring finger protein 169)
- SENP3 (SUMO specific peptidase 3)
- SHLD1 (shieldin complex subunit 1)
- SMCHD1 (structural maintenance of chromosomes flexible hinge domain containing 1)
- TP53BP1 (tumor protein p53 binding protein 1)
- UBQLN4 (ubiquilin 4)

GO term: negative regulation of DNA repair
Any process that stops, prevents, or reduces the frequency, rate or extent of DNA repair.
Identifier: GO:0045738
Synonyms: down regulation of DNA repair; down-regulation of DNA repair; downregulation of DNA repair
Parent terms: is a regulation of DNA repair; is a negative regulation of response to stimulus; is a negative regulation of DNA metabolic process
Regulates: negatively regulates DNA repair
Child terms with annotated genes: negative regulation of double-strand break repair (31)
